# S-formylglutathione hydrolase activity

Organism: Bos taurus
Source: Gene Ontology annotations
Aspect: molecular function
Evidence codes: IBA biological aspect of ancestor; IEA electronic annotation

Catalysis of the reaction: S-formylglutathione + H2O = formate + glutathione + H+.

Genes annotated directly (1):
- ESD (esterase D): enables, IEA; IBA

Identifier: GO:0018738
Parent terms: is a thiolester hydrolase activity
